# diphosphomevalonate decarboxylase activity

Organism: Xenopus tropicalis
Source: Gene Ontology annotations
Aspect: molecular function
Evidence codes: IBA biological aspect of ancestor; IEA electronic annotation

Catalysis of the reaction: (R)-5-diphosphomevalonate + ATP = ADP + CO2 + H+ + isopentenyl diphosphate + phosphate.

Genes annotated directly (1):
- mvd (mevalonate diphosphate decarboxylase): enables, IEA; IBA

Identifier: GO:0004163
Parent terms: is a carboxy-lyase activity
